Organism: Homo sapiens
Source: Enrichr library Rummagene signatures
Set type: gene sets mined from supplementary tables of open-access papers
Resource: https://rummagene.com/

Labelled down (53):
RAB2A, ACTL6A, STX8, SCAMP5, SCAMP4, STX3, MRAS, ACTR8, RAB8A, CYTH2, GRTP1, DNAJC21, RAB18, RAC1, ACTR1A, RAB5C, SAG, SCAMP2, RAB12, LLGL1, RABL3, EXOC3, STX7, TRIP13, DNAJC24,
RAB11B, TBC1D14, KDELR2, VPS33A, RABGAP1, ACTR1B, SGSM1, CDC16, COPB2, EXOC6, VAMP3, STXBP2, ADPRH, RAB14, DOC2A, VPS33B, SEH1L, LYN, VPS45, RAB5B, SEC13, STX4, ACTB, SCFD1, TBC1D10B,
ACTG1, USP6NL, NAPG

Gene set: PMC3564263-msb201265-s8.xls-Down-regulated genes-Exocytosis
Study: PMC3564263
